PD081753
Homo sapiens, Probes & Drugs

Targets (4):
- CTSB (cathepsin B): biochemical pActivity 4.94; cellular pActivity 5.36
- CTSK (cathepsin K): biochemical pActivity 7.72
- CTSL (cathepsin L): biochemical pActivity 4.4
- CTSS (cathepsin S): biochemical pActivity 4.33; cellular pActivity 5.32
